Miltefosine
Homo sapiens, DSigDB

Evidence: PubChem bioassay activity

Targets (1):
- NR1H4 (nuclear receptor subfamily 1 group H member 4)
